GO term: interleukin-3-mediated signaling pathway
Species: Bos taurus
Database: Gene Ontology annotations
Description: The series of molecular signals initiated by interleukin-3 binding to its receptor on the surface of a target cell, and ending with the regulation of a downstream cellular process, e.g. transcription.
Identifier: GO:0038156
Synonyms: IL-3-mediated signaling pathway; interleukin-3-mediated signalling pathway
Parent terms: is a cytokine-mediated signaling pathway
Aspect: biological process
Evidence codes: IBA biological aspect of ancestor; IEA electronic annotation; ISS sequence or structural similarity

Genes annotated directly (4):
- FCER1G (Fc epsilon receptor Ig): involved in, ISS; IEA
- IL3 (interleukin 3): involved in, IBA
- JAK2 (Janus kinase 2): involved in, IEA
- SYK (spleen associated tyrosine kinase): involved in, IEA
